histidyl-tRNA aminoacylation
Schizosaccharomyces pombe, Gene Ontology annotations

The process of coupling histidine to histidyl-tRNA, catalyzed by histidyl-tRNA synthetase. The histidyl-tRNA synthetase is a class-II synthetase. The activated amino acid is transferred to the 3''-OH group of a histidine-accetping tRNA.

Identifier: GO:0006427
Parent terms: is a tRNA aminoacylation for protein translation
Aspect: biological process
Evidence codes: IBA biological aspect of ancestor; IEA electronic annotation

Genes annotated directly (1):
- hrs1 (histidine--tRNA (His) ligase Hrs1): involved in, IEA; IBA
